Organism: Homo sapiens
Source: miEAA, miRWalk GO mature

microRNAs (6):
- hsa-miR-24-3p
- hsa-miR-744-5p
- hsa-miR-375-3p
- hsa-miR-30a-5p
- hsa-miR-222-3p
- hsa-miR-30a-3p

microRNA set: GO0030371 translation repressor activity
